TSPAN18
Homo sapiens, miEAA, miRTarBase mature

microRNAs (3):
hsa-miR-92a-3p hsa-miR-597-5p hsa-miR-218-5p
